Gene set: GOBP_REGULATION_OF_RESPONSE_TO_STRESS
Species: Mus musculus
Database: MSigDB 2026.2.Mm, GO biological process
Description: regulation of response to stress
Exact source: GO:0080134

Members (1575):
1700017B05Rik, 4931406C07Rik, A2m, Aars2, Abca7, Abcc1, Abcd1, Abhd12, Abhd17a, Abhd8, Abl1, Abr, Abraxas1, Acacb, Ace2, Ackr3, Acod1, Acp5, Actb, Actg1, Actl6a, Actl6b, Actr2, Actr5, Actr8,
Ada, Adam17, Adam8, Adamts12, Adamts18, Adar, Adcy7, Adcy8, Adcyap1, Adcyap1r1, Adipoq, Adora1, Adora2a, Adora2b, Adora3, Adra2a, Adtrp, Ager, Agr2, Agt, Ahr, Ahsg, Aifm2, Aim2, Ajap1,
Ajuba, Akirin2, Akna, Akt1, Akt2, Akt3, Alox12, Alox15, Alox5, Alox5ap, Alpk1, Amfr, Angpt1, Angpt2, Ankrd1, Ankrd17, Ano6, Anxa1, Anxa2, Anxa5, Aoah, Aoc3, Ap1g1, Ap3b1, Apbb1,
Apoa1, Apobec3, Apoe, Apoh, App, Appl1, Appl2, Aqp11, Arel1, Arf6, Arfgef1, Arg1, Arg2, Arid1a, Arid2, Arl6ip5, Armh3, Armh4, Arnt, Arrb2, Ash1l, Atad3a, Atad5, Atat1, Atf6,
Atf6b, Atg12, Atg5, Atm, Atox1, Atp2b4, Atp7a, Atr, Atrip, Atxn3, Atxn7, Atxn7l3, Aunip, Aurkb, Axin2, Babam1, Babam2, Bad, Bag6, Banf1, Bap1, Bard1, Bcap31, Bcl10, Bcl2l1,
Bcl2l12, Bcl6, Bcl6b, Bcl7a, Bcl7b, Bcl7c, Bcr, Bdkrb2, Bdnf, Becn1, Bfar, Bid, Blm, Bmp10, Bok, Bpifb1, Braf, Brca1, Brca2, Brcc3, Brcc3dc, Brd4, Brd7, Brd8, Bst1,
Btk, C1qbp, C1qtnf1, C1qtnf12, C1qtnf3, C1qtnf4, C2cd4a, C2cd4b, C3, Cactin, Cadm1, Cadm4, Calhm2, Calhm6, Camk2n1, Camp, Card9, Cask, Casp1, Casp12, Casp3, Casp4, Casp6, Casp8, Casr,
Cav1, Cbx8, Ccar2, Ccdc117, Ccdc134, Ccdc92, Cck, Cckbr, Ccl1, Ccl2, Ccl24, Ccl3, Ccl5, Ccl7, Ccn3, Ccn4, Ccr1, Ccr1l1, Ccr2, Ccr5, Ccr7, Cd109, Cd14, Cd160, Cd200,
Cd200l1, Cd200r1, Cd200r2, Cd200r3, Cd200r4, Cd226, Cd24a, Cd274, Cd276, Cd28, Cd300a, Cd300c, Cd300c2, Cd300e, Cd300ld3, Cd300lf, Cd33, Cd36, Cd37, Cd44, Cd47, Cd69, Cd74, Cd81, Cd86,
Cd9, Cd96, Cdc37, Cdh5, Cdk9, Cdkn2a, Cdkn2d, Ceacam1, Cebpa, Cebpb, Cebpg, Celf1, Cep63, Cers2, Cfh, Cfhr4, Cfi, Cfp, Cgas, Chchd2, Chek1, Chek2, Chordc1, Chrna7, Chuk,
Clasp1, Clasp2, Clcf1, Cldn1, Cldn13, Cldn3, Cldn4, Clec12a, Clec12b, Clec16a, Clec2d, Clec4e, Clec4n, Clec7a, Cln3, Clnk, Clock, Clpb, Clu, Cma1, Cmtm7, Cnot7, Cnr1, Cntf, Commd1,
Cops3, Cops5, Coro2b, Cpb2, Cpt1a, Cptp, Creb3, Creb3l1, Crebbp, Crebrf, Crh, Crhbp, Crhr2, Crk, Crtam, Cry1, Csf1r, Csnk1a1, Csnk2a1, Cst7, Ctla2a, Ctsc, Ctss, Cul4a, Cul5,
Cx3cl1, Cx3cr1, Cxcl12, Cxcl17, Cxcr4, Cyba, Cyld, Cyp19a1, Cyren, D130043K22Rik, Dab2ip, Dagla, Daglb, Daxx, Dcst1, Ddah1, Ddias, Ddit3, Ddr2, Ddrgk1, Ddt, Ddx11, Ddx39a, Ddx3x, Ddx41,
Ddx5, Ddx56, Ddx60, Dek, Dhfr, Dhx33, Dhx35, Dhx58, Dhx9, Diaph1, Diaph2, Dicer1, Dmap1, Dmtn, Dnaja1, Dnaja3, Dnajb9, Dnase1, Dnase1l3, Dnmt3a, Dpf1, Dpf2, Dpf3, Dpp4, Dpp8,
Dpp9, Drd1, Drd2, Drosha, Dsc2, Dsg2, Dtx3l, Dtx4, Duox1, Duox2, Duoxa1, Duoxa2, Dusp10, Dyrk1a, Dyrk3, Ecsit, Ednrb, Eef1e1, Efhd1, Egfr, Egln1, Eif2ak1, Eif2ak2, Eif2ak3, Eif2ak4,
Eif4e2, Elf4, Ell3, Elmod2, Elp6, Emilin1, Emilin2, Eno1, Enpp3, Enpp4, Eny2, Ep300, Ep400, Epc1, Epc2, Epg5, Epha4, Ephb2, Epo, Epor, Eppk1, Erbin, Ercc1, Ercc4, Ercc6,
Ercc8, Ereg, Ern1, Erp29, Errfi1, Esr1, Etaa1, Ets1, Evpl, Extl3, Eya1, Eya2, Eya3, Eya4, F11, F12, F2, F2r, F2rl1, F3, F7, Fabp4, Fadd, Fads2, Fam118b,
Fam120a, Fam168a, Fam3a, Fam76b, Fanca, Fancb, Fancd2, Fas, Fbh1, Fbln5, Fbxl2, Fbxo4, Fcer1a, Fcer1g, Fcgr1, Fcgr2b, Fcgr3, Fcna, Fcnb, Fech, Fem1a, Fem1al, Fem1b, Fermt1, Fermt2,
Ffar2, Ffar3, Ffar4, Fga, Fgb, Fgf10, Fgf2, Fgg, Fgl2, Fgr, Fh1, Ficd, Fignl1, Fignl2, Firrm, Fkbp1b, Flna, Fmn2, Fndc4, Fosl1, Foxa2, Foxc2, Foxf1, Foxm1, Foxo1,
Foxp1, Foxp3, Fpr2, Frk, Fus, Fut7, Fut8, Fxr1, Gata3, Gata6, Gba1, Gbp2, Gbp2b, Gbp3, Gbp4, Gbp5, Gbp7, Gbp9, Gch1, Gdi1, Gfer, Gfi1, Ggt1, Ggt7, Ghrl,
Ghsr, Gigyf2, Gimap3, Gimap5, Git1, Gja1, Gkn2, Gm12610, Gm45837, Gm5849, Gm6377, Gna14, Gnas, Gp1ba, Gp5, Gpatch3, Gper1, Gpr108, Gpr17, Gpr31b, Gpr4, Gps2, Gpsm3, Gpx1, Gpx2,
Gramd4, Grb2, Grina, Grm5, Grn, Grp, Grpr, Gsdmd, Gstp1, Gusb, Gypa, Gzmk, H2-M3, H2ax, H60b, Hamp, Hapstr1, Havcr2, Hbb-bs, Hbegf, Hcfc2, Hdac10, Hdac6, Hdgfl2, Helb,
Helq, Herc6, Herpud1, Hexim1, Hgf, Hic1, Hif1a, Hmga2, Hmgb1, Hmgb2, Hmgcr, Hnrnpk, Hpse, Hpx, Hras, Hrg, Hsf1, Hsp90aa1, Hsp90b1, Hspa1a, Hspa1b, Hspa4, Hspa5, Hspa8, Hspb1,
Hspd1, Htr2a, Htra1, Hyal2, Hyou1, Ido1, Ier3, Ier5, Ifi203, Ifi204, Ifi205, Ifi206, Ifi207, Ifi208, Ifi209, Ifi211, Ifi213, Ifi214, Ifi35, Ifih1, Ifna1, Ifnb1, Ifng, Ifnlr1, Igf1,
Igf1r, Igf2, Igfbp6, Ighe, Ighg1, Ighg2b, Ighg2c, Ighg3, Igtp, Ikbip, Ikbke, Ikbkg, Il10, Il10ra, Il12a, Il12b, Il12rb1, Il13, Il15, Il16, Il17a, Il17f, Il17ra, Il17rb, Il18,
Il18rap, Il1a, Il1b, Il1r1, Il1rl1, Il1rl2, Il2, Il20rb, Il21, Il22, Il22b, Il22ra1, Il22ra2, Il23a, Il23r, Il27, Il2ra, Il33, Il4, Il6, Ilrun, Inava, Ing3, Ing4, Ino80,
Ino80b, Ino80c, Ino80d, Inpp5d, Inpp5f, Ins1, Ins2, Insig1, Insig2, Insl3, Ipo5, Irak1, Irak2, Irak3, Irak4, Irf1, Irf2, Irf3, Irf4, Irf5, Irf7, Irgm1, Irgm2, Isg15, Isl1,
Itch, Itgb1, Ivl, Jak2, Kank1, Kars1, Kat2a, Kat2b, Kat5, Kat7, Kcnj8, Kcnk13, Kcnk2, Kcnk6, Kcnn4, Kdm1a, Kdm4d, Kdm6a, Keap1, Khdc3, Klf4, Klhdc10, Klhl15, Klk7, Klkb1,
Klrb1, Klrb1a, Klrb1b, Klrb1c, Klrb1f, Klrc1, Klrc2, Klrc3, Klrd1, Klre1, Klri1, Klri2, Klrk1, Kmt5a, Kmt5b, Kmt5c, Kng1, Kng2, Knl1, Kremen1, Krt1, Lacc1, Lag3, Lamp1, Lamp2,
Lats1, Lats2, Lbp, Ldlr, Lep, Letm1, Letmd1, Lgals1, Lgals2, Lgals9, Lgr4, Lilra5, Lmna, Lpcat3, Lpl, Lrch4, Lrfn5, Lrig2, Lrp1, Lrp8, Lrrc14, Lrrc19, Lrrfip2, Lrrk2, Lrsam1,
Lsm14a, Lta, Ltf, Ly96, Lyar, Lyn, Lyplal1, Macir, Macroh2a1, Mad2l2, Manf, Map2k1, Map2k2, Map2k3, Map2k6, Map3k20, Map3k7, Map3k8, Map4k4, Mapk1, Mapk11, Mapk13, Mapk14, Mapk3, Mapk8,
Mapk8ip2, Mapkap1, Mapkapk2, Mapkapk3, Mapkbp1, Mapt, Marchf5, Marchf7, Mark4, Mas1, Masp1, Masp2, Matr3, Mavs, Mbl2, Mbtd1, Mbtps2, Mcoln1, Mcph1, Mcrs1, Mctp1, Mdc1, Mdk, Mdm2, Meaf6,
Meak7, Med1, Mef2c, Mefv, Met, Metrnl, Mettl3, Mfhas1, Mgll, Mgmt, Micu1, Mid1, Mif, Mir147, Mir7578, Mkrn2, Mlc1, Mlip, Mmp12, Mmp14, Mmp2, Mmp8, Mmrn1, Mmrn2, Mndal,
Morf4l1, Morf4l2, Mre11a, Mrgbp, Mrnip, Msr1, Mt1, Mt2, Mtch2, Mtor, Muc1, Muc16, Muc19, Mul1, Mvk, Myd88, Mylk, Myo1f, Myoz1, N4bp1, Nacc2, Nagk, Naglu, Napepld, Nbn,
Nbr1, Ncf1, Nck1, Nck2, Ncoa7, Ndel1, Ndfip1, Nectin2, Nectin4, Nek1, Nek7, Nek9, Neo1, Nfatc1, Nfe2l1, Nfe2l2, Nfkb1, Nfkbia, Nfkbil1, Nfkbiz, Nfrkb, Ninj1, Nkg7, Nlrc3, Nlrc4,
Nlrc5, Nlrp10, Nlrp12, Nlrp14, Nlrp1a, Nlrp1b, Nlrp3, Nlrp4a, Nlrp4b, Nlrp4c, Nlrp4e, Nlrp4f, Nlrp5, Nlrp6, Nlrp9a, Nlrp9b, Nlrp9c, Nlrx1, Nmi, Nod1, Nod2, Nol3, Nono, Nop53, Npas2,
Nploc4, Npm1, Npy, Npy1r, Npy5r, Nr1d1, Nr1d2, Nr1h2, Nr1h3, Nr1h4, Nr1h5, Nr3c1, Nr4a3, Nr5a2, Nrg1, Nsd2, Nt5c2, Nt5e, Ntrk3, Ntsr1, Nudt16l1, Nupr1, Oas1a, Oas1c, Oas1d,
Oas1e, Oas1f, Oas1h, Oas3, Oasl1, Ogg1, Ogt, Omg, Ooep, Opa1, Opn5, Oprm1, Optn, Or6a2, Osm, Otop1, Otub1, Otud4, Otulin, Oxr1, P2rx7, Paqr3, Parg, Park7, Parp1,
Parp14, Parp3, Parp9, Parpbp, Pbk, Pbld1, Pbld2, Pbrm1, Pcbp2, Pcbp4, Pck1, Pcna, Pdcd10, Pdcd4, Pde5a, Pdgfa, Pdgfb, Pdgfra, Pdia6, Pdpk1, Pdx1, Peli1, Peli2, Peli3, Penk,
Pepd, Pf4, Pgc, Pglyrp1, Pglyrp2, Phb1, Phb2, Phf10, Phldb2, Pias4, Pigbos1, Pik3ap1, Pik3c3, Pik3cb, Pik3cg, Pik3r1, Pik3r6, Pikfyve, Pim1, Pink1, Pja2, Pla2g10, Pla2g2d, Pla2g3, Pla2g5,
Pla2r1, Plat, Plau, Plaur, Plcg1, Plcg2, Pld3, Pld4, Plg, Plk1, Plscr1, Plscr2, Pmaip1, Pml, Pmp22, Pnkp, Pnp, Pnpla8, Polq, Polr3b, Polr3c, Polr3d, Polr3f, Polr3g, Pomc,
Pot1a, Pot1b, Ppara, Pparg, Ppia, Ppl, Ppm1b, Ppp1r10, Ppp1r13l, Ppp2ca, Ppp2r3c, Ppp3ca, Ppp3cb, Ppp4c, Ppp4r2, Ppp4r3a, Ppp4r3b, Ppp4r3c1, Ppp4r3c2, Ppp6c, Ppt1, Pqbp1, Prdx1, Prdx2, Prkar1b,
Prkca, Prkcd, Prkce, Prkcg, Prkd1, Prkdc, Prkg1, Prkn, Prmt1, Prmt2, Prmt5, Prnp, Proc, Prrx1, Psg23, Psma1, Psma6, Psmb4, Psmd10, Pspc1, Pten, Ptger3, Ptger4, Ptges, Ptgis,
Ptgs2, Ptgs2os, Ptk2, Ptn, Ptpn1, Ptpn2, Ptpn22, Ptpn6, Ptprf, Ptprs, Pttg1ip, Pum1, Pum2, Pvr, Pycard, Qars1, Rab11fip2, Rab13, Rab34, Rab7b, Rabgef1, Rad50, Rad51, Rad51ap1, Rad52,
Rad9a, Radx, Raet1e, Rag1, Ralb, Ranbp2, Rasgrp1, Rasgrp4, Rb1, Rbm14, Rbm47, Rbx1, Recql5, Reg3a, Reg3b, Reg3g, Rela, Rftn1, Rfwd3, Rgma, Rhbdd3, Rictor, Rif1, Rigi, Riok3,
Riox1, Ripk1, Ripk2, Rnaseh2b, Rnf115, Rnf125, Rnf126, Rnf135, Rnf144a, Rnf146, Rnf168, Rnf169, Rnf170, Rnf183, Rnf185, Rnf216, Rnf220, Rnf26, Rnf26rt, Rnf31, Rnf34, Rnf39, Rnf7, Rnf8, Rnft1,
Rnft2, Rock2, Rora, Rpa2, Rpl26, Rps19, Rps3, Rps6ka3, Rreb1, Rsad2, Rtca, Rtel1, Rtn4, Rtn4r, Rtn4rl1, Ruvbl1, Ruvbl2, Ryr1, S100a14, S100a8, S100a9, Samhd1, Sarm1, Sbno1, Sbno2,
Scarf1, Scgb1a1, Scimp, Scly, Sec14l1, Selenok, Selenon, Selenos, Sema4c, Sema7a, Senp2, Senp3, Serinc3, Serpinb1a, Serpinb9, Serpinb9b, Serpinb9c, Serpinb9d, Serpinb9e, Serpinb9f, Serpinb9g, Serpinb9h, Serpinc1, Serpine1, Serpine2,
Serpinf2, Serping1, Sesn1, Sesn2, Sesn3, Setd2, Setd4, Setd6, Setd7, Setmar, Sf3b3, Sf3b5, Sfn, Sfpq, Sgf29, Sgta, Sh2b3, Sh2d1a, Sh2d1b1, Sh2d1b2, Shank3, Sharpin, Shisa5, Shld1, Shld2,
Shld3, Shpk, Siglece, Siglecg, Siglech, Sigmar1, Sik2, Sin3a, Sirpa, Sirt1, Sirt2, Sirt6, Sirt7, Skil, Skp2, Slamf6, Slamf8, Slc12a2, Slc15a2, Slc15a3, Slc15a4, Slc19a1, Slc25a14, Slc25a23, Slc38a2,
Slc39a8, Slc46a2, Slc7a11, Slc7a2, Slf1, Slf2, Smad3, Smad6, Smarca2, Smarca4, Smarcb1, Smarcc1, Smarcc2, Smarcd1, Smarcd2, Smarcd3, Smarce1, Smchd1, Smim30, Smoc2, Smpdl3a, Smpdl3b, Smurf1, Smurf2, Smyd2,
Snai1, Snai2, Snca, Sncg, Snx4, Socs3, Socs5, Sod1, Sox4, Spata2, Sphk1, Spi1, Spidr, Spire1, Spire2, Spn, Spop, Spred1, Spred2, Spring1, Spsb3, Sqstm1, Src, Srebf1, Srsf6,
St3gal4, Stap1, Stat1, Stat2, Stat3, Stat5a, Stat5b, Steap3, Steep1, Sting1, Stk19, Stk24, Stk25, Stk39, Stmp1, Stox1, Stub1, Sucnr1, Supt20, Supt7l, Susd4, Suv39h1, Svip, Syk, Syt11,
Syvn1, Tab1, Tac1, Tada1, Tada2b, Tada3, Taf10, Taf12, Taf2, Taf4, Taf5, Taf5l, Taf6, Taf6l, Taf7, Taf9, Tafa3, Tafa5, Taok1, Taok2, Taok3, Tap1, Tap2, Tarbp2, Tasl,
Tax1bp1, Tbc1d23, Tbc1d24, Tbk1, Tbxa2r, Terf2ip, Tex15, Tff2, Tfpi, Tfpt, Tgfb1, Tgfb2, Thbd, Thbs1, Thy1, Ticam1, Ticam2, Tifa, Tifab, Tigar, Tigit, Timeless, Tincr, Tirap, Tkfc,
Tldc2, Tlr1, Tlr11, Tlr12, Tlr13, Tlr2, Tlr3, Tlr4, Tlr5, Tlr6, Tlr7, Tlr8, Tlr9, Tmbim6, Tmed2, Tmem126a, Tmem161a, Tmem259, Tmem33, Tmem67, Tmem97, Tmprss6, Tmsb4x, Tmx1, Tnc,
Tnf, Tnfaip3, Tnfaip6, Tnfaip8l2, Tnfrsf11a, Tnfrsf12a, Tnfrsf1a, Tnfrsf1b, Tnfsf11, Tnfsf18, Tnfsf4, Tnip1, Tnip2, Tnip3, Tnr, Tomm70a, Top2b, Tpsab1, Tpt1, Tradd, Traf1, Traf2, Traf3, Traf3ip1, Traf3ip2,
Traf3ip3, Traf6, Trafd1, Trem2, Trem3, Treml4, Trex1, Triap1, Tril, Trim10, Trim11, Trim12c, Trim15, Trim21, Trim25, Trim28, Trim3, Trim30a, Trim30c, Trim30d, Trim31, Trim32, Trim38, Trim41, Trim44,
Trim45, Trim5, Trim56, Trim6, Trim62, Trim65, Trim69, Trp53, Trp53bp1, Trp73, Trpc3, Trpm2, Trpv1, Trpv4, Trrap, Tsc1, Tslp, Tspan32, Tspan6, Tspan8, Ttbk1, Ttc1, Tti1, Ttll12, Twist1,
Txk, Txndc12, Tyro3, Tyrobp, Uaca, Ubac2, Ubash3b, Ube2k, Ube2n, Ube2v2, Ubqln1, Ubqln2, Ubqln4, Ubxn1, Ubxn2a, Uchl3, Uchl4, Uchl5, Ucn, Ufd1, Ufl1, Uimc1, Ulbp1, Unc13b, Unc93b1,
Usp1, Usp13, Usp14, Usp15, Usp17le, Usp18, Usp19, Usp22, Usp25, Usp27x, Usp29, Usp38, Usp47, Usp50, Usp51, Vamp8, Vav1, Vegfb, Vhl, Vil1, Vkorc1, Vps35, Vps72, Vsig4, Vtn,
Vwf, Was, Washc4, Wdfy1, Wdr48, Wdr76, Wfdc1, Wfs1, Wnt4, Wnt5a, Wrap53, Xbp1, Xcl1, Xiap, Xpnpep1, Xrcc1, Xrcc5, Xrcc6, Xylt1, Ybx3, Yeats4, Yju2, Ythdf2, Ythdf3, Ywhae,
Ywhaz, Yy1, Zbp1, Zbtb7b, Zc3h12a, Zc3hav1, Zcchc3, Zcwpw1, Zdhhc1, Zdhhc11, Zdhhc12, Zdhhc18, Zdhhc3, Zdhhc4, Zdhhc5, Zdhhc9, Zfp36, Zfp365, Zfp385a, Zmpste24, Znfx1, Znhit1, Znrf1, Znrf4, Zp3
